# SOX10 (part 3 of 3)

Organism: Homo sapiens
Source: Harmonizome dataset MotifMap Predicted Transcription Factor Targets
Set type: transcription factor
Association: target gene-transcription factor associations predicted using known transcription factor binding site motifs
Measurement: association by computational motif search

SRY (sex determining region Y)-box 10. This gene encodes a member of the SOX (SRY-related HMG-box) family of transcription factors involved in the regulation of embryonic development and in the determination of the cell fate. The encoded protein may act as a transcriptional activator after forming a protein complex with other proteins. This protein acts as a nucleocytoplasmic shuttle protein and is important for neural crest and peripheral nervous system development. Mutations in this gene are associated with Waardenburg-Shah and Waardenburg-Hirschsprung disease. [provided by RefSeq, Jul 2008] (NCBI Entrez Gene Database, 6663)

Genes, continued:
SNRNP70 HDGFL3 MBOAT2 HERC1 TP53BP2 TTC5 CABP4 PRSS38 CYYR1 DNAH2 MAP3K6 TRMT5 AREL1 TGM7 LUC7L3 LINC00942 TRPM5 TMEM178A FCMR ADCY10 ANTXR1 MIR3944 SMNDC1 IL1RN KCNMB4
PKP3 OR9G9 FBXO48 IGDCC4 MYBPC1 LOC100130899 MS4A8 CRYAB PRLHR OR4N5 OPCML VPS4B ADAMTSL3 AQP5 MYOG NOD2 LRRC37A DOK6 SLC39A2 CES1 MYH2 PIP5K1A TRIM68 SMARCA4 MIR122
SLAIN1 SLC25A39 PFDN2 DDX42 STYX TRHDE-AS1 MYO19 AIRIM HSD17B2 LOC148413 RGS4 NUP58 KIAA1549L SNORD71 DNTTIP2 TMEM234 CEP290 SPAG17 RHOQ DECR2 MYO1D KAT8 MAX STAB2 SRBD1
CCDC9B TM7SF3 SERPINE3 SERTAD4BP SREBF2 SPATA8 MIR495 KLK9 SLC7A4 OSGIN1 IL10 LIPM PROKR2 UBAP2L PSMB2 ZBED5-AS1 DNASE2B HAS3 BMERB1 FRRS1 CHI3L2 DNAJC15 RDX SERPINB2 ADAMTS7
LINC00668 SERPINB8 TAMALIN FBXW9 ZDHHC8BP MTF1 PRDX3 SLITRK1 MAPK6 TIMM21 LAPTM4A NANOS3 ARHGAP12 GPR183 CWC15 PAX8 TECTA H2AX ENOX1 OR10A4 PAMR1 MORN4 PARG FYB2 IPO7
PICK1 SNORA61 CRYBA4 ZPBP2 FRY MIR17HG CDC14A SCIMP TBX10 SV2B PDCD4-AS1 ADAMTS20 C1orf226 PRSS54 GSTM3 LINC00314 SYS1-DBNDD2 EPB41L1 EWSR1 SYT2 NCAM1 RBBP9 KRT4 UNC45B TOX4
SLC12A1 KCNIP2 PREB TACC2 NUCB2 PSENEN GPR52 BRICD5 HERPUD1 CTCFL COLEC11 SNORA79 KRT6C OAS1 INSIG2 GAS6-AS1 ANP32E PRG2 LAT IL22 LRFN4 ZNF664 LOC727896 DENND2B ACSBG1
HOGA1 MIR4325 ELOVL3 SHISA4 CSF3R SLC38A7 CNOT1 ETFRF1 ENGASE FAM171A1 GSTT4 MIR4522 CELF3 PNPLA5 NCAN IL2RA DGKA SKOR2 FGF6 CDAN1 RBMS2 DYNLL2 RSKR LINC00261 MIR196A1
TTLL1 OTOF MARCKSL1 EDN2 NDUFA9 EFCAB5 NUMA1 OR10G8 ELK3 APBB1IP NEUROG3 FAM171A2 OTUB1 OST4 PHF21B SPRR2G CPAMD8 LOC101059948 PIP4K2B LOC339807 KIDINS220 FMNL1 USB1 KRR1 RTCB
DRD4 SPTBN1 HYDIN SLC22A8 FOXF1 SNORD127 TTC7A LOC100506083 NKX2-3 FCGBP CFAP97D1 LPIN1 ABCC3 TBATA MIR4727 GLUL TRPC4 TIMP3 GTF3C1 KRT27 C2orf78 SLCO3A1 PTPRB SHOC2 KAT7
HFM1 ADRA1D PPP1CC SCAMP5 SLC25A22 ARG2 SNORD114-24 ZNF648 ARMC6 LIN9 DENND10P1 VWA5A NAA60 CYP2C19 EMC10 JRKL-AS1 NFE2 TCFL5 FBRS PRR5 SEC23B RNF31 GOLPH3L PPAN-P2RY11 TRA
RASD2 HMGCL ACSM4 PPME1 SOX18 RFX8 ACSS1 ZNRF3-AS1 SELENON KLF17 CHMP4B PNP KCNJ6 RCVRN CD19 DUSP29 DHRS4L1 GDE1 TRIM9 MTHFS TPP1 FSIP1 LINC02089 FLT3 SLC9A1
RABEP1 MIR29C LINC00114 TGIF2 TMEM277P ATXN2L TUBGCP5 LGALSL KIAA1328 LINC00305 WSB1 NFATC2 IFI27 TOP1 TMEM135 MIR1914 PARP1 P3H4 ADSS2 PTPMT1 EXOC6 ARHGEF2 PARD6G POLR2M LOC101054525
MYPN EPN2 SYT11 OSBPL9 TMED8 SGIP1 MPPE1 PBLD CNP MIR4323 MIR4781 ZNF839 TMEM218 PAM16 HCAR3 AKAP10 CLK3 FIGLA AKIRIN1 COL20A1 TCL1B SMYD5 SOX15 OR8B8 RBL1
P2RY6 ARHGAP23 DHX9 NMT2 LINC00871 SEPTIN9 LLGL2 SMARCD1 B3GALT5 PROX1 IL36B RBM23 TNNT2 MIR4498 IFI44 JAG1 FAM187A GLB1L2 ZNF2 PHGR1 PATJ RGMA BARHL2 DCLRE1C SEMA4B
VMP1 MIR4300 ISCU UPF3A ANKRD13D IFTAP GZMB ADGRG3 MAP3K11 ZNF577 CYP46A1 SRRM1 PYGO1 CRYBB2 LINC01599 CFAP276 ERCC5 RELCH DYRK1B WDR25 TC2N BCAS1 GGACT SLTM B2M
NT5C1B-RDH14 PRM3 CYP4A11 FTSJ3 PSMB5 PPARA ARMC3 SETD4 TTC32 FAT3 PPHLN1 PDE6H ATP6V0A2 CHP1 CEP112 CNNM3 SNORD113-9 OPRL1 PNKP CFAP410 SALL3 GSTM1 CALY BCL11B CYP1A1
TMC6 ZNF695 CCDC91 MGME1 SPRING1 LIPE-AS1 ROGDI FBXO11 ARF6 LYZ CMTM5 OR1G1 GNB3 STIL CDKN3 ABCA8 GPHA2 KLF12 ACOD1 COL8A2 SNIP1 KRTAP10-4 LOC100652770 CTIF NUSAP1
IPO13 CYB5A POU2F3 MACROH2A2 DRAM2 LEMD3 DCAF15 MIR1469 PUS10 RBM42 VEGFB WBP2 LINC01550 GNG5 CMPK2 MIR4733 PCDH9 FBXL15 MIR4311 HOXC13 NTM C1orf115 MRPS12 SUV39H2 SH3PXD2A
TM9SF2 MRTFA ST20-MTHFS IGSF21 MTR SLC46A1 TOM1L1 C1QTNF9B SLC22A31 BCL2L15 DAGLA TRAPPC1 UACA LINC00339 PRR9 TEX30 ZNF521 DEGS2 BHLHE41 MIMS1 B3GNT8 OR11G2 LOC100505978 CNPY2 SLC25A17
CTNND1 EGR4 MEOX1 STAT2 CALHM2 SNORD126 CACNG5 TM2D3 SZT2 BMI1 PREPL REEP3 PLA2G6 MIG7 SAXO5 SNORA71D FLYWCH1 UNC119B CD1E SERPINB3 RBP3 CCL3L1 CEBPG APCDD1L-DT NAPG
DDX17 ZFP36L1 IRX6 LOC728752 NDUFS2 PRICKLE1 SELL MIR620 GFER PRMT7 RCAN3 RIPPLY3 LOC644838 GRIK5 PPP1R15A OTOG TPRKB DLG5 LEMD1-AS1 GLIS2 DOCK9 KLK4 ARK2C MIR4308 GTF2H1
RPS19 STX8 INTS3 TCF15 MIR181A1HG OR10A2 SPMIP5 UBE3A FLJ40194 ADAM33 RPE65 DSC2 ESPL1 ZNF48 PRKCSH OR51Q1 WDR64 CSNK1D TRAF4 GALNT18 KRTAP21-2 SFPQ MTCL2 OR4S2 MSL1
STEAP3 TSHB CAPG MCMBP ECM1 SCO2 MYOC CAPS ARID2 CNBD2 ADRA2B TMOD2 MIR3935 P2RX7 PLCB4 ADGRL4 EMX1 METTL21C AMER2 MTIF2 FLJ21408 TBC1D2B CDC42EP2 FOXR1 GSG1
SUOX SMYD3 LNX2 TUBGCP3 WDR24 MIR140 STARD9 SPPL3 DMKN BBS4 NF1 PPIEL ZNF536 POLR2C ZNF527 ATRNL1 APOA4 PFKFB2 TCF7L1 XPNPEP3 SPPL2A CLIP1 H4C16 SLC5A1 ADARB2-AS1
FCGR2B CHD6 KCNK12 DPYD RPL18A LINC00333 MC3R MIR2681 RCBTB1 LINC00548 GRAMD1A KLHL28 SNORD56B HYI PEPD LINC00457 TPR MTUS2 ALDH3B1 SNORD114-20 MBIP RABEP2 MCFD2 RPS15A OSER1-DT
RNASE13 BLTP2 SYT1 PCBP3 SLC37A2 LINC00520 ATF1 SNRPG SYCE1L FOXI3 FYRD1 KRT26 SCARNA20 CNIH3 PCED1A RXYLT1 ZNF213 TOP6BL ADPGK GRN ADGRF3 LOC100505918 ACO2 HSPB9 EP300
CD6 IGF1R ZNF480 ANKRD20A5P DGCR6L PSMA8 ZNF280D MCF2L-AS1 GBP1P1 PTPRC DSG3 GNG8 FNDC3A BMAL2 THOC5 LINC00678 SLC45A3 INAVA TNFAIP2 BOD1L2 TSNAX PNN RHBDL3 ACTN3 TRIM17
TRIM66 GRM5-AS1 FRMD5 DUSP15 ADIG KIAA1217 PEAK1 NDE1 ARHGAP17 FAM209A MERTK OXT KDM2B CACNB2 VTCN1 RPH3A APC2 TIAL1 NOL3 LINC00477 IL32 CHEK1 ITPRIPL2 DTD1 OR4C13
EIF3D DZANK1 SLC26A10P SNORD114-31 NCMAP NTRK1 CNTNAP1 DNAJC6 KLC1 ABHD8 MMACHC NHERF1 TRAF3IP3 OR4X2 EVI5L DOCK7 ATL2 GSTT1 KRT85 APCS SIRT7 SPNS2 KIAA1671 ERC1 PPP2R5E
TTC9 CASP12 VSNL1 GPAT2 MTLN MRPS23 AK5 LAMA3 TMEM260 STRN3 SMG1P1 SCPEP1 KCNK7 MRTFB MIR1185-2 MIR623 DNAAF2 HIP1R MS4A7 CCDC177 CC2D1B CIB4 PLEKHF1 KRT2 MIR4472-2
CABLES1 DNMT3A MAPK1IP1L MMP3 TJP1 TTC13 PPP1R8 SORL1 SLC17A6 MS4A6A METAP2 SUPT16H LYST ADIPOR2 GDPD4 KRT24 OR4D6 DAD1 MMP19 RAP2A TXN2 RETREG3 ADAMTS17 CSRNP2 NUPR1
BPIFA3 SNORD12C LDLRAD3 MYH10 CLLU1 MITD1 AP3S2 SNTG2 FMO3 MAP2K6 LOC100505795 CRYL1 NTRK3-AS1 BARX2 TMEM220 ZNF205 ERH TMPRSS15 OR51L1 MTIF3 ZFAND4 MYH7B STPG4 AKR7A3 MRC1
SECISBP2L SPAG6 SLCO2B1 FAM3B RTEL1-TNFRSF6B VAC14-AS1 GRID1 BTF3L4 SNORD103C EMG1 ATP8B4 MIR4265 SGPL1 MIR1-1 CEP126 LINC00922 FBLIM1 SMOC1 CARD14 KSR1 F10 CCS PTPRS EPRS1 ZNF641
LINC00359 CBY2 ARHGAP21 INA LGALS3 NT5DC3 CLPTM1 SEBOX OR8H2 MIR4511 OR52Z1 SNORD59A MAEL IFT172 CD22 FAR2 SNRPB TMX2-CTNND1 MIR4254 XRRA1 BCL2L1 MIR617 DEFB116 DIP2A-IT1 IQCC
MYF5 FGF14 TTC36 LRRC49 DPT LOC284294 AACS STARD7 ARHGAP29 DOCK1 RILPL1 PDE4B C3P1 GABRA5 SLC13A2 RTCA RNF103 LRRC7 SNORD114-27 CENPBD1P IL36A ZNF106 PER3 CDH24 PRSS36
MMP21 MIIP KCNAB3 LZTS2 WDR77 MFAP5 SHISA2 LINC00161 MEFV FGGY DHRS2 CKM MIR125B1 PIGV FBXO39 CHAMP1 MYCNOS NUP37 MIR548X VSTM2B SRMS MPND FAM170B-AS1 LTB4R PNLIP
FNDC11 LARGE2 NOP10 GATC PANK2 KLHDC4 GALK1 PPP1R9B MIR769 PROM2 NFATC3 NR4A1 MIR4675 LRRK1 TMEM26 TAFA3 SIX6 SCARNA21 KCNS1 TMTC3 SLC22A25 SYCE1 LTO1 MMP23B MIR3909
MIR921 RASSF4 LINC00462 LDLRAD4 BTBD8 RIN1 HPX BPIFB3 DIS3 SLC35F6 SMG7 TEKT2 LIPJ MRPL52 SETD3 CENPN DDX23 OR51E2 CNN1 MYO15B IL18R1 MYBPC2 DRGX F13B TFAP2C
DNAH3 SUCO NRAD1 LRRC37A2 USH2A PKN2 CUZD1 DDA1 WDR37 TPM1 MYO1H RNASE2 QSER1 OR8K5 TMEM229B TPM3 ZNF513 STRC RNF152 PLEKHG7 MIR4701 DHRS3 LINC00309 EME2 ABHD2
ANKRD13A SDHD OR4D5 KAZN DPY19L3 HUNK DDX5 ERG28 OR2T4 PYHIN1 IFFO2 OR5B21 FTL ABTB3 ASIP ATP6V1E1 LOC100499194 LCTL BCKDK DYNC2LI1 SMC1B CCM2L PDK2 RPL13A CTTNBP2NL
TMEM184B AGAP2 MIR184 TPPP3 RNU6-67P B3GAT1-DT TMCO4 NFYC MIR196A2 FECH MIR139 CLLU1-AS1 PAPOLG CPSF6 ZRANB2-DT CNIH4 MTFR1L PEF1 ARHGAP19 AFG3L2 TAF15 ARHGAP44 ZNF503-AS1 MIR613 SEC14L1
SLC4A5 PATZ1 CHML GMPR2 FKBP1A UBE2S SLC35H1 GALM RPRD1B SNORD113-7 TRMU SMG5 RAD21L1 ZNF541 DDX24 CROCC JKAMP MIER1 NUAK2 TARDBP BRME1 EYA2 LYPLA2 TXNDC17 HARBI1
CLBA1 LRFN3 FOXN3-AS2 STARD13-AS ACAD8 LYSMD4 ITGB3BP SHTN1 AMPD2 CR1L ATF7 PSME2 LRRC55 MARCHF5 SLC24A5 MATN3 MBOAT7 CYP1B1-AS1 CARNS1 CSNK1E PELI3 EIF4ENIF1 MYH7 DNAH9 BMF
CAP1 MSI2 BABAM2 LINC03103 LOC91450 MEGF11 ARRB2 MIR4534 SOCS5 PIK3C2B CES4A SWSAP1 SH2D6 IGSF9B HMGB4 LRRC18 PTPN4 MIR4692 ATG14 ANGPTL3 CCDC38 KDSR SMC3 RPA1 SNAPC5
PSPC1 MPP3 FAM217B CARMIL3 ARL2BP NXPE1 ERG PSD4 AFAP1L2 DERL2 GRK3 IKZF5 SNRPB2 ANKRD27 MSGN1 KCNJ4 SNORD1B HSCB PLD3 MZF1 GNL2 C4BPB FAR1 ABCG1 BMP10
TRPT1 SLC38A4 PNRC2 PAQR4 OR2AG2 ATG2A METTL4 ZNF287 SH2D2A LIPI LINC01551 FAM181A MED8 LINC02909 DNAJC12 CAMSAP2 ALDH9A1 SLC7A6 TMED3 DLL3 NAB2 H1-0 CDK2AP1 MIR548AL DNAJB12
LCP1 MIR181A1 ALKBH5 MIR135B PLA2G3 RER1 BRMS1L TIMM50 OSCP1 CYTOR SPMIP3 B4GALT6 DRC7 LGMN GARIN4 KRTAP7-1 RAB3GAP2 DNAAF4 SCCPDH PEX26 OR8D4 RAP1GAP CAND1 TBX5-AS1 SLA2
EPN1 PROCA1 HMGB1 PLCG2 PNLIPRP3 SUPT4H1 SPEM1 POMP SIPA1L3 ECH1 INPP5F DNAJB4 NT5C1B MIR5192 HEPHL1 TGFB2 NUDT8 GAS7 AGTRAP BDKRB1 PDE1B TPH1 KRTAP19-1 NOP9 CAT
MTCH2 KRTAP13-4 PRADC1 SULT1A3 SLAMF6 MIR205 NTRK3 PIK3AP1 ZNF710 BCL9 LILRA4 GLMP DUSP14 LINC03033 RNF126 RNF213 GID8 SSTR2 SERPINA10 TMEM116 RBM38 LSM4 MRPS5 MIR656 RTL6
MIR155HG LINC00158 PWP2 MIR4759 IDH3B GPATCH11 EFNB3 PLEKHG4 CORO2B LBX2 PXN-AS1 ARID4B LMAN2L TUBB3 PLEKHA5 KRT39 SLC8A1 MARS1 EFNA1 SUSD4 SRGAP2B DTNB OTUD7B OR51B2 MAGOHB
TMEM59L SERINC3 FIGNL2 PDPK1 ABHD17A RAB8B HERC4 LINC00446 FMO5 NAV2 AHSA2P NKX2-8 LRRTM4 CORO1C MT1X HRK RNU6-31P SSH2 MIR497HG CCL3L3 SUPT20H GPRIN2 FGR APOL3 KRTCAP2
VRK2 PDE8A CIMIP2C SUFU LINC00538 NID2 ANXA2 NIN MIR4304 LCE1D POLE2 ADAMTS8 LRRC42 RNF138 ZNF629 MLF2 GDPD5 DTX4 TMBIM6 MVK MINAR1 CLDN10 BCAS4 RNF223 CABP7
LINC-ROR SERPINA11 DIO2-AS1 NPAP1 MYOF RGS13 SNORA68 LOXL4 TWSG1 MIR155 MIR320C1 MTMR11 HBZ PADI1 ROBO4 LRRC59 MIR556 OR10Z1 AGRP PRSS8 MDM2 CCL14 RALY USP47 DPEP3
PIPSL GAS8-AS1 EBNA1BP2 CD40 NR1H2 MIP MIR3924 ACSF2 SNORD15A DOC2GP REEP6 NECTIN1 AKNAD1 KLHL17 EIF4G3 H3C13 PAXBP1 NDUFV2 GLIPR1 LOC100192426 SNORD17 SLX4 DYNLRB1 TMEM41B STX16
LYLDT1 SPECC1 TTR ARHGEF40 PITPNM2 KDM4B C11orf87 WBP4 AGBL1-AS1 GPR135 RASSF5 IL2RB PLA2G2E CKAP5 RB1-DT SAMM50 DGKZ CGN TRPC6 PIANP TAS2R7 DORIP1 MIR199A1 GPR153 MAP3K10
BICDL1 CD163 RRAS2 UHRF1 LINC00297 TM9SF1 IER2 RRP1B OR3A4P LOC100862671 MIR2276 SIGLEC11 RNU6-72P TTYH1 PRRX1 MIR5586 NINJ2 LMBR1L RHOT2 SMTN TAPBPL WDR47 LOC146513 DUSP5 OR8H1
MT1F NUDT22 ARFGAP2 PPP2R5A C12orf75 OR6C75 MIR761 ASTL CYP2B6 SNORD114-7 CLNS1A YY1AP1 ADD2 SACK1G CHODL CLIC6 MIR4757 CDCA5 NHLH2 MYEF2 KLHL14 NDUFAF5 CCDC92 NPC2 CD300C
NUP93 LYG2 FGD4 RTKN SNORD78 ATP2A2 LINC01816 OR4F17 ZKSCAN2 CYP2R1 CTNNBL1 SPTBN4 SNORA2A TTYH2 KBTBD4 TTC23 OR4K14 CELF4 ZYG11A TBCD CFAP107 CLSTN3 NPHP4 COMMD9 USPL1
L3MBTL4 MEF2A ETFB TMEM63C RAB4B-EGLN2 SAA2 WASHC2C PLXNB2 KCNG4 OR5M1 SCP2 ACSL5 MAP1A ACTL10 TYROBP PIK3C2G MIAT PCBP2 ASCL1 PHB2 NGF ELK4 PTGES3 OR5AU1 EMC9
METTL17 PMFBP1 ING1 BEND7 ACLY EIF3M XPR1 MMP7 ZDHHC17 RGL1 SLC7A8 FLJ42627 GLYCAM1 PANX1 ZNF215 MAN1C1 UTP20 PDCD7 ZSCAN2 CHD1L PIWIL4 DYRK1A KIF11 MIR2116 UMODL1
UNC79 LOC149950 RIPOR1 ISL2 ZBTB37 DNAJC3 PIN1P1 APLF GNB5 NAE1 TM6SF2 SERPING1 FANK1-AS1 SYNRG SEMA7A TMX3 ARMH4 LPCAT4 ADORA2A-AS1 CINP DHX37 TPT1-AS1 WFDC9 GABPB2 DPP3
SLMO2-ATP5E PDX1 CIAPIN1 ABCC12 GUCY2GP TASOR2 USP35 KLRG1 EIF2S2 LOC100506499 MYL6B LOC642846 MIR137HG MIR4723 ERBB3 BCL11A CEP152 FUS BLZF1 TRIM58 LAG3 ME3 PFDN5 PTPN7 MED15
GPS2 SFXN2 SYCN MAN2C1 MCOLN3 MIR186 SDCCAG8 OBI1 NOTUM FDX1 ALX4 TAGLN WNT4 SETDB2 ALPK3 CASP7 MIR4322 MRPL9 HOXC6 LTBR MIR1228 WNT3A PIGW BRCA2 MIR4671
PCNT FBXO42 ZGPAT DNAH6 RPS14P3 DLGAP4 CDK8 MANCR HPS1 VPREB3 SYT7 SIGLEC6 SOS1 MIR543 GALNT6 AP4B1-AS1 FKRP FOXK2 H2AC19 OVGP1 CCDC34 NAA40 UBXN1 GCLM MUC19
LOC653160 ADAMTS18 SPG11 GEMIN8P4 MCOLN1 BPIFA2 MIR3976 TMED2 PRPH MIR190A FAM24B SRCIN1 TSLIG2 SPATA32 RGL4 FAM110A OR7G1 KRT17 LUC7L HORMAD2 NETO2 VIT FNBP4 MYO18B OR10S1
ANKRD22 RNASE10 HNRNPA1 ILK MIR4734 PRCP ASIC1 GSC2 NPB FAHD1 PAX9 MEX3A ITPRIP WDR7 RNF187 ENAH CNTN2 MPV17 GUCA2B RUMY1 PFAS RAB27A MAGOH MIR4261 FBH1
NLRP7 MS4A6E ACTRT2 ENO4 PICALM TESMIN KRTAP19-5 SPATS2 MAP3K14 SPPL2C OR8B4 COPRS OR5AN1 B3GLCT SNX20 DISP2 LINC00615 TENM4 PRKCE OR4K15 HAO1 ANAPC16 GBA1LP MIR26A2 VPS26B
LOC100506071 MIR338 ASGR2 CRIP2 EIF2AK4 CIMAP3 YAP1 ITSN1 MIR3973 NHSL3 WNT2B SEC23IP BTBD19 MIR487A ZBTB18 GPX2 BCAR3 NAXD MIR4716 PPP1R14A PHB1 PITPNA GPAM SHF DIO1
FLJ44313 PRR13 SNORD45B TXNL1 TGM2 PTPN9 TFF3 PTPRR PARVG SOX9 ATPAF2 UNG SEL1L2 CSNK2A2 CACNB1 MIR1-2 OR10D3 NAPA-AS1 RPL27 LRIT1 MARK2P9 ACKR5 C19orf18 NVL SAAL1
LEPROT FBXO7 RHNO1 FKBP4 BPIFB4 PPP4R3B ZEB1 FRAT2 SLC4A8 TYW3 KRTAP23-1 PDXK SH3GLB1 MIR301A TMEM185B LRRK2 NPC1 TSPAN1 OR52E2 SPINT4 RAD23A SMG9 MIR429 WIZ SYTL1
DIP2B PNO1 SALL2 CYP2S1 CABP5 NEDD4L APOL1 MGAT5B MIRLET7A2 TMPRSS12 SNAP25 KIAA0319L GJB5 CHST1 UBE2O ZC3H7A FZD2 CEP57 RAI1 MYO5C DSCAM-IT1 WDR90 MORC3 LOC283214 GJB2
GNPAT LILRB5 ZNF74 MED24 PLOD1 LINC00938 RNASE7 NOL11 EPC1 SPRED3 ZMYND8 MT-TA SNHG14 NCAM2 SGSH SLC2A7 CNR2 MALAT1 KCNIP3 CSF2RB ARHGEF15 SNX19 ARID4A DNAI2 CALML5
BTBD10 NDRG2 NEO1 SPEN-AS1 EPCIP-AS1 PELP1 MYO7A RTEL1 WDR3 IFT27 PFKM SYPL2 TUBGCP6 GARRE1 LINC00260 TMEM182 PHACTR4 RCN1 TCEA2 DLAT PPP1R21 DEFB129 GLI1 TAS1R1 LOC100129620
ZIC5 PLA2G4B ACSM1 TMC3 TMEM102 SLC43A3 PPP2R1A OR52E4 PRX MGST3 SLC6A16 ZNF438 CD1B PSMB11 DACT1 MAPKAPK2 CHST8 SOST RNU12 KRT79 CCNB1IP1 AKR1C6P NIPA2 MIB2 PLCD3
LOC145783 OSER1 KCNN1 DNAJC4 BUB1 TGM1 CEP55 SHANK3 CRYBB3 PIGC IGLON5 ZFC3H1 PSMB3 UPF2 TTC3 CA10 EXO5 ARPC3 MMRN2 LARGE-AS1 ZNF22-AS1 DBX2 ERBB2 IMMT USP31
PXDN ATOH8 KDM1A GSTO2 LINC00904 DNAJB13 ALOX5 LRP1 XRN2 ETAA1 NXPE2 LRRC57 MARF1 MYT1L CEP95 MED26 FRMD4A IL21R VPS53 DPEP2 ISLR2 FIBIN BEAN1 WSCD1 MCTP2
MIR605 LRRC8B PCNA-AS1 OR6Y1 BEGAIN TAC3 CIMIP1 ZFAND6 MPPED1 C12orf76 SPINDOC PIAS3 FANK1 AMHR2 CACNG4 CYB5D2 RPAIN ATP1A1 CDK11B SPHK1 GGT1 OR9G4 BATF LCE1B LTBP1
RSRC2 APOBEC4 ID2 LINC00582 OR2T35 RNASE3 TMSB10 NOS2 CCDC59 VAMP3 MAL MIR99A RMDN2 CTCF FAM228A RBFOX1 SORD ZNF345 AKAP8L OR52D1 MARVELD1 RNF6 SERPINA9 TRIM34 BRWD1
CABP1 CNST SNORD31 PLAGL2 BMP2 FAS KDM6B LBH STK32C SDF2 TMEM238L SCAF4 DEPDC5 SSTR5 MIR330 SNX32 MRM1 DHX38 OR5D16 OR1A2 ACAD10 IGFL1 PSMD13 C1D SLC2A13
ADISSP EFL1 CATSPERB NOG KRTAP4-8 PEX12 CMTM1 CLEC7A MIR4721 LOC100630918 MOGAT2 LOC388813 ENO1 KDM5B PRR19 MYLK3 PFKFB3 TCP11L2 TOX2 PSMG2 SMCR5 SCARNA3 LEPR PGR LEMD1
CHIAP2 SLC16A1 LOC100506801 MIR608 USH1C C11orf86 IRX5 CPEB3 DIAPH3-AS2 FHOD3 TMC5 ADPRM LINC01588 LINC00324 XPOT GUCY1A2 DKKL1 GPR158 ERCC4 GPI SDF2L1 TRIM47 KIF1B SH2D4B SCAND2P
MACF1 CYP2E1 PGLYRP2 SRP54 NCBP3 OR10AD1 RAB5B MIR3122 PLXDC1 NSFL1C SYMPK ZMIZ1-AS1 CCDC181 GSEC MIR4760 ASB17 PRC1 PIGQ PCMTD2 ESRRG KRTAP15-1 PPP1CB CFD FBXW4P1 CASP1
CTNNA2 TSHZ3 DLEU2 ABCA4 SRSF5 BTAF1 TAF3 MON2 TMEM266 QPRT CEP192 APOBR LOC100294362 VSX1 ATXN8OS RTN4RL2 TECPR2 AKAP1 NKG7 ACBD6 DPYD-AS1 POU3F1 PRMT8 OR4K2 NAV1
USHBP1 IRGC CADM4 NAA20 EPN3 SPRR4 DNAAF19 PTGES3L-AARSD1 ARMC5 FAM209B BPI ETV3L RHOG SIK3 AURKA SIN3A UBE4B H3-5 RNF26 SNRPE LCE4A ARHGEF33 FKBP10 RBBP4 EIF5
SNX17 FARP1 RPAP2 FGF9 MGC12916 LINC02875 MIR920 PRMT2IP ZNF670-ZNF695 RXFP4 CCDC154 TSKU NKD1 LOC728989 ZNF578 ZNF396 BBS1 ERI3 CCL7 TNFRSF19 KRTAP3-1 FNDC8 MED6 POLR3B OR52I1
C4BPA FAM43B ZDHHC6 LSM14B WASF3 THBS1 SLC25A3P1 SEMG2 MAP6 PGPEP1L SAXO6 MIR4729 PTPN22 EIF3K DGKH XAF1 OR51I2 SEC31B LINC00311 EFCAB14 MIB1 LINC00327 ZNF891 SF3B4 KCNJ12
CBX6 TACR2 EGR2 KRT74 FTO CDK3 FERMT2 OR2G3 SH3YL1 AKT3 IL23A CST13P LRRC8C-DT EWSAT1 PLXDC2 LOC100507384 CCER1 KRTAP9-7 FXYD6-FXYD2 C12orf43 SLC35C1 ANKRD40CL MUCL1 TTLL5 FRMD6
RCSD1 C15orf40 ANK3 PRAP1 GHITM PTH2 STOML3 UBR1 MAP4K3 MIR129-2 GALE KCNJ15 KLRB1 DOK1 KCNC2 ADORA3 METTL25 ZNF568 GNGT2 IQCH TTC39C C1orf174 SDHAF2 HHIPL2 CARD18
SMCP MIR553 SLC25A28 CKMT1B CELF2-AS2 DNAJC17 PTRH2 LHPP WDR74 DYRK4 NEBL GCSAML ELF3 CACHD1 MIR4493 LMO1 SERINC4 BTRC SMG1 SOHLH2 TAC4 GNAL GPR179 MIR324 IL26
AQP2 PLA2G2F MIR487B TMEM45B DSC3 DPH2 SNORD103A RASGEF1A MIR1185-1 ABCC4 PPCDC JAG2 KRT6A PPFIA2 CD53 CDC27 TMEM52 MAPK11 VSIG8 MARCHF8 OTOGL B4GALNT1 D21S2088E DDX19B SYT14
PRELID3B CPNE8 KIAA1614 SCYL1 MIR200C GUCD1 MRPL33 SYT16 DRC3 DRC1 CAPN8 HIVEP3 PSMC4 OR10K2 TNN HSPA6 LRRC46 ANKLE2 SVIP GOSR1 FGFR1OP2 CS NEURL2 TMEM86A POLR2L
KRT33B PCDH17 NLK MIR1260B LINS1 DUSP10 MIR3167 CD226 DENND5B-AS1 CBX5 LRP5 STYXL2 SIN3B XRCC1 MORF4L1 GOLT1B HSD52 TADA1 STRAP MRPS15 SAMD4A SCD NRP1 MIR3677 AA06
DDI2 STOML1 PPP2R3C ARHGEF7 BPTF SLC12A5 DYNC2H1 TRIM3 SAMSN1 TM7SF2 CDK2 ITGAX CC2D2B CD46 PTPRJ RASA3 MMP11 TBX3 GON4L L3MBTL1 BICD1 SNORD98
